# venule

Organism: Mus musculus
Source: Alliance of Genome Resources curated wild-type expression
Aspect: anatomical structure

Genes expressed here (2):
- Fbn1 (fibrillin 1): (TS24, RNA in situ) PMID:7744963
- Osmr (oncostatin M receptor): (TS28, RNA in situ) PMID:12049776

Further genes annotated to more specific terms (2):
Ptprb Ace2

Identifier: EMAPA:35917
Parent terms: is a venous blood vessel; part of venous system
Child terms with annotated genes: venule endothelium (2)
